Gene set: gja8
Organism: Homo sapiens
Source: Harmonizome dataset GeneRIF Biological Term Annotations
Set type: biological term
Association: gene-biological term associations from literature-supported statements describing functions of genes
Measurement: association by literature curation
gap junction protein, alpha 8, 50kDa. This gene encodes a transmembrane connexin protein that is necessary for lens growth and maturation of lens fiber cells. The encoded protein is a component of gap junction channels and functions in a calcium and pH-dependent manner. Mutations in this gene have been associated with zonular pulverulent cataracts, nuclear progressive cataracts, and cataract-microcornea syndrome. [provided by RefSeq, Dec 2009] (NCBI Entrez Gene Database, 2703)

Genes (9):
- GJA8 (gap junction protein alpha 8)
- GJA3 (gap junction protein alpha 3)
- CRYAA (crystallin alpha A)
- CRYGD (crystallin gamma D)
- CYP1B1 (cytochrome P450 family 1 subfamily B member 1)
- CRYGC (crystallin gamma C)
- LIM2 (lens intrinsic membrane protein 2)
- CRYAB (crystallin alpha B)
- PAX6 (paired box 6)
